Organism: Caenorhabditis elegans
Source: Alliance of Genome Resources curated wild-type expression

Genes expressed here (5):
- egl-18 (Putative transcription factor egl-18): (Nematoda Life Stage, in situ reporter) PMID:11532911
- elt-6 (Transcription factor elt-6): (Nematoda Life Stage, in situ reporter) PMID:11532911
- hlh-14 (Helix-loop-helix protein 14): (Nematoda Life Stage, in situ reporter) PMID:14627726
- hlh-2 (Helix-loop-helix protein hlh-2): (Nematoda Life Stage, immunohistochemistry) PMID:9187144
- ten-1 (EGF-like domain-containing protein;Teneurin-1;Tox-GHH domain-containing protein): (Nematoda Life Stage, in situ reporter) PMID:15936327

Structure: ABplapppa
embryonic cell
Identifier: WBbt:0006697
Parent terms: is a embryonic cell
